Disease: renal hypomagnesemia 5 with ocular involvement
Species: Danio rerio
Database: Alliance of Genome Resources disease annotations
Description: A hypomagnesemia characterized by autosomal recessive inheritance of renal magnesium wasting with hypercalcinosis, progressive renal failure and severe ocular involvement that has material basis in homozygous mutation in the CLDN19 gene on chromosome 1p34.2.
Identifier: DOID:0060881
Synonyms: bilateral macular coloboma with hypercalciuria; CLDN19-RELATED CONDITION; familial hypomagnesemia with hypercalciuria, nephrocalcinosis and severe ocular involvement; FHHNC with severe ocular involvement; HOMG5; hypercalciuria-bilateral macular coloboma syndrome
Parent terms: is a primary hypomagnesemia; is a oculocerebrorenal syndrome; is a calcium metabolism disease; is a renal tubular transport disease; is a Hereditary Eye Diseases
Evidence codes: IEA electronic annotation

Associated genes (1):
- cldn19 (claudin 19): implicated via orthology, IEA based on CLDN19 (Hsa)
